# HP_EXCESSIVE_WRINKLING_OF_PALMAR_SKIN

Organism: Homo sapiens
Source: MSigDB 2026.2.Hs, Human Phenotype Ontology

Excessive wrinkling of palmar skin

Members (16):
- ADAMTS2 (ADAM metallopeptidase with thrombospondin type 1 motif 2)
- ADAMTSL2 (ADAMTS like 2)
- ATP6V0A2 (ATPase H+ transporting V0 subunit a2)
- C1R (complement C1r)
- CHST14 (carbohydrate sulfotransferase 14)
- CSTA (cystatin A)
- DSE (dermatan sulfate epimerase)
- FGFR2 (fibroblast growth factor receptor 2)
- FGFR3 (fibroblast growth factor receptor 3)
- LZTR1 (leucine zipper like post translational regulator 1)
- MRAS (muscle RAS oncogene homolog)
- PLOD1 (procollagen-lysine,2-oxoglutarate 5-dioxygenase 1)
- RIT1 (Ras like without CAAX 1)
- TBL1XR1 (TBL1X/Y related 1)
- TGM5 (transglutaminase 5)
- ZNF469 (zinc finger protein 469)

Exact source: HP:0007605
